IGLL1 (Homo sapiens): relations recorded in curated interaction databases

IGLL1 interacts with CD9 (IntAct) [PMID 23289620]; FAM25A (BioGRID) [PMID 32296183]; FAM25C (IntAct/BioGRID) [PMID 32296183]; FAM25G (BioGRID) [PMID 32296183]; FAT1 (BioGRID) [PMID 28129444]; IGHG1 (IntAct) [PMID 15174051]; IGHM (HPRD) [PMID 2117639]; IGLL5 (IntAct/BioGRID) [PMID 26186194, 28514442, 33961781]; MME (IntAct) [PMID 23289620]; MYOC (BioGRID/HPRD) [PMID 16289162]; PRKD2 (BioGRID) [PMID 30652415]; UBQLN2 (IntAct/BioGRID) [PMID 32296183]; VPREB1 (HPRD) [PMID 2117639].
IGLL1 is in a complex with IGHM (CORUM) [PMID 11564802]; VPREB1 (CORUM) [PMID 11564802].